Organism: Rattus norvegicus
Source: miEAA, miRWalk GO mature

microRNAs (1):
rno-miR-34a-5p

microRNA set: GO0060279 positive regulation of ovulation
